Category: DNA: helicase
Species: Caenorhabditis elegans
Database: WormCat

Genes (9):
C11G6.2, chd-7, T05A12.4, T19C9.10, K02F3.12, Y116F11A.1, chd-1, Y106G6D.5, him-6
